# lung epithelial cell differentiation

Organism: Gallus gallus
Source: Gene Ontology annotations
Aspect: biological process
Evidence codes: IEA electronic annotation

The process in which a relatively unspecialized cell acquires specialized features of an epithelial cell that contributes to the epithelium of the lung.

Genes annotated directly (1):
- GRHL2 (grainyhead like transcription factor 2): involved in, IEA

Further genes annotated to more specific terms (2):
- LOC100859272 (WAP four-disulfide core domain protein 2-like)
- NFIB (nuclear factor I B)

Identifier: GO:0060487
Parent terms: is a epithelial cell differentiation; is a lung cell differentiation; part of lung epithelium development
Child terms with annotated genes: club cell differentiation (2); type I pneumocyte differentiation (1); type II pneumocyte differentiation (1); lung ciliated cell differentiation (1)
